Disease: mitochondrial DNA depletion syndrome 7
Species: Mus musculus
Database: Rat Genome Database disease ontology annotations
Description: A mitochondrial DNA depletion syndrome that is characterized by progressive ataxia, hypotonia, hyporeflexia, athetosis and sensory impairment and has material basis in autosomal recessive homozygous or compound heterozygous mutation in the C10ORF2 gene, which encodes the twinkle and twinky proteins, on chromosome 10q24.
Identifier: DOID:0080126
Synonyms: infantile onset spinocerebellar ataxia; IOSCA; mitochondrial DNA depletion syndrome 7 (hepatocerebral type); MITOCHONDRIAL HEPATOPATHY; MTDPS7; OHAHA syndrome
Parent terms: is a autosomal recessive cerebellar ataxia; is a Mitochondrial DNA Depletion Syndrome, Hepatocerebral Form, Autosomal Recessive
Evidence codes: IAGP association of genotype and phenotype; ISO sequence orthology

Genes annotated directly (1):
- Twnk (twinkle mtDNA helicase): IAGP from MouseDO; ISO from OMIM; ISO from ClinVar PMID:16135556
